Organism: Homo sapiens
Source: GenCC gene-disease validity submissions

Genes (1):
- MED12 (mediator complex subunit 12): strong (x-linked, Labcorp Genetics (formerly Invitae)) PMID:33244166; supportive (x-linked, Orphanet) PMID:33244166 PMID:35385210

Disease: cholestasis-pigmentary retinopathy-cleft palate syndrome
Identifier: MONDO:0012997
